MP_ABNORMAL_HISTAMINE_PHYSIOLOGY
Mus musculus, MSigDB 2026.2.Mm, Mammalian Phenotype Ontology

any functional anomaly of this amine that is involved in local immune response, in regulating physiological function in the gut, and that acts as a neurotransmitter

Exact source: MP:0002503

Members (8):
Prss57, Rab44, Hnmt, Rabgef1, Kit, Mmp9, Chrm5, Chrm3
